microRNA set: NONHSAG050120
Species: Homo sapiens
Database: miEAA, NPInter mature

microRNAs (3):
hsa-miR-142-3p hsa-miR-429 hsa-miR-493-5p
